HOXA11 (homeobox A11)
Homo sapiens, ChEA3 tissue library, lung

Content: genes co-expressed with the factor in samples of this tissue

Co-expressed genes (300):
GAPDH, MYBBP1A, GBX2, TCF15, DHX37, FOXL2, RPS6KB2, RIPPLY2, HJURP, CTPS1, VAX2, RP11-474G23.1, CDCA3, CALR3, HOXD11, ATXN7L2, QRFPR, CTD-2139B15.1, LRPPRC, HAPLN2, DAP3, DDX12P, AURKB, OR10AE3P, KIF4B,
NOP2, AC006486.9, AC005307.3, RP11-49P4.7, RAD54L, PANK4, TROAP, PITX3, RP11-109L13.5, CTB-60B18.22, H2BC13, WDR4, B4GALNT1, DNAJC11, DDX27, RCC1, AC145212.1, RAD51AP1, RBM15, EXOSC3, DDX31, WDR70, RTEL1, C19orf81, OR8B9P,
PUS7, DDN, PTCD3, BRME1, PPAN, PTH2, TRAIP, SACK1D, CTB-14A14.2, UFSP1, BOLA2P1, AC006538.4, UNCX, KCNK15, AJM1, CT62, CCDC137, RP11-561N12.6, MECR, ISL2, RMND1, PMS2, TAF13, UBE2S, TFPI2,
MRPS30, RP11-475E11.9, RP11-96L14.8, ACAD9, DAMA-236L13.20, H2AC10P, EZH2, GPHN, KHDC4, RBM19, ADRA2C, RFC5, PSMD1, PPAT, RP5-862P8.3, AF131216.1, FANCA, H3C8, H2AC11, GATA4, MELK, USP39, CKS1B, PHF20, ANKRD63,
RRP7BP, CDCA8, SLC16A1, RRM2, UBE2C, RP11-22B23.1, KREMEN2, ZNF786, EMG1, TFAP2A, CIP2A, ADGRF3, USP21, AC141586.5, BUB1, RP11-977G19.10, RPS21, VSIG8, ABCC11, TRMT11, H2BC7, MCIDAS, SINHCAF, NCAPG2, SULT4A1,
CPNE1, IGF2BP3, CDCA2, WDR3, H2AC3P, CHTF18, SMG5, TCHH, KIFC1, MAGOHB, PDSS1, SYCP2L, GARIN5A, KLF2P3, ST7L, ZNRF2P3, MAP3K14, UBE2T, PAX3, MYPN, TOE1, HNRNPAB, CRH, TEKT4P2, AC018712.2,
RFC3, FZR1, GFY, CDC6, SLC45A1, H2BC4, CCDC142, PUS1, PPP1CA, C5orf34, TRMT10C, DBF4B, REXO4, CLPB, LARS2, DDX11, NKX6-1, MCM10, MMP17, PEX14, FANCG, PKMYT1, MSH2, NUP155, HNRNPA2B1,
RNGTT, CCT4, PMS2P4, RP11-433B3.1, WRAP53, IGHMBP2, RP1-151B14.9, ALKBH1, NUP43, POLR1B, H2BC15, RP11-262H14.5, HSBP1P2, PLEKHN1, SRSF2, HCG4P5, LNP1, RP11-77K12.1, RHEBL1, HOXD3, ANAPC7, KCTD13, UTP14A, ID3, RRP9,
TBX20, CCDC61, PFDN6, ADCK5, DDX20, NOC2L, POLR1E, NDOR1, ZNF696, CHCHD3, RPRML, HGS, ASPHD1, WT1, SHC1, AC004987.10, TAF4B, AC019084.7, RP11-368J21.4, POLR2D, HOXD9, DNAAF19, MARS1, ORC1, TXNL4A,
DIAPH3, THUMPD2, GJB7, TRPC4AP, FLAD1, KCNH4, CDK8, METTL1, RP4-756H11.4, MAGOH, CROCCP2, KCNQ2, ZNF775, ZC3HC1, HROB, INTS13, RP1-169K13.3, SART3, H4C16, UNC93B4, RP11-1021N1.1, NOP58, REEP4, H4C3, RPS2P41,
SRSF9, RP11-649E7.8, SPMAP2L, TSFM, TWNK, CCR10, FIGNL2, RAD18, ISYNA1, HNRNPC, RNF216, ALG8, NAGS, IQGAP3, DLX2, NUP35, CLNS1A, MNAT1, RBM39, QSOX2, NUP88, TEAD4, AURKA, ELAC2, GFM1,
C2CD4C, EIF5A, CEP85, NSUN2, RP11-53M11.5, PHOSPHO2, SUV39H2, PMS2P1, ARHGEF39, HOXA10, PMF1-BGLAP, PRKDC, RPTOR, RAD1, AL121578.7, HM13, PDCD11, BCL2L12, TMEM217, SPINK2, GRAMD1B, CLTA, STRAP, RP11-403B2.3, CDC20
